Compound: Dextropimaric acid
Species: Homo sapiens
Database: DSigDB
Evidence: ChEMBL activity

Targets (2):
- CYP2C9 (cytochrome P450 family 2 subfamily C member 9): Potency 6309.6 nM
- RARA (retinoic acid receptor alpha)
